Organism: Homo sapiens
Source: Harmonizome dataset HMDB Metabolites of Enzymes
Set type: metabolite
Association: protein-metabolite associations by manual literature curation
Measurement: association by literature curation

Genes (30):
APOC2 CEL CES1 CPT1A CPT1B CPT2 DGAT1 DGAT2 GPAT3 LIPA LIPC LIPE LIPF LIPG LPL MGLL MOGAT1 MOGAT2 MOGAT3 MTTP P4HB PLB1 PLIN4 PNLIP PNLIPRP1
PNLIPRP2 PNLIPRP3 PNPLA2 PNPLA3 PNPLA4

Gene set: TG(18:0/18:0/20:0)[iso3]
Link: http://www.hmdb.ca/metabolites/HMDB05394
